Disease: choreatic disease
Species: Homo sapiens
Database: Rat Genome Database disease ontology annotations
Description: A movement disease characterized by brief, semi-directed, irregular movements that not repetitive or rhythmic, but appear to flow from one muscle to the next.
Identifier: DOID:12859
Synonyms: BCH; benign hereditary chorea; benign hereditary choreas; BHC; Chorea; Chorea Disorder
Parent terms: is a movement disease; is a Dyskinesias
Child terms with annotated genes: neuroacanthocytosis (3); paroxysmal nonkinesigenic dyskinesia 3 (1); mitochondrial DNA depletion syndrome 16B (1); paroxysmal nonkinesigenic dyskinesia 1 (2); Huntington's disease-like 2 (1); 3-methylglutaconic aciduria type 3 (2); Huntington's disease (149); Benign Familial Chorea (1); Childhood-Onset Chorea with Psychomotor Retardation (1); Brain-Lung-Thyroid Syndrome (1)
Evidence codes: EXP inferred from experiment; IAGP association of genotype and phenotype; ISO sequence orthology

Genes annotated directly (45):
- RTN4IP1 (reticulon 4 interacting protein 1): IAGP from ClinVar PMID:25741868
- PAFAH1B1 (platelet activating factor acetylhydrolase 1b regulatory subunit 1): IAGP from ClinVar PMID:11115846
- KCNA1 (potassium voltage-gated channel subfamily A member 1): IAGP from ClinVar PMID:25741868
- SBDS (SBDS ribosome maturation factor): IAGP from ClinVar PMID:12496757
- FRRS1L (ferric chelate reductase 1 like): IAGP from ClinVar PMID:23056405
- TPP1 (tripeptidyl peptidase 1): IAGP from ClinVar PMID:11339651
- OGT (O-linked N-acetylglucosamine (GlcNAc) transferase): IAGP from ClinVar PMID:25741868
- HLA-DQA1 (major histocompatibility complex, class II, DQ alpha 1): IAGP PMID:17559688
- CBS (cystathionine beta-synthase): IAGP from ClinVar PMID:10338090
- ECHS1 (enoyl-CoA hydratase, short chain 1): IAGP from ClinVar PMID:25741868
- NUS1 (NUS1 dehydrodolichyl diphosphate synthase subunit): IAGP from ClinVar PMID:25741868
- SPOP (speckle type BTB/POZ protein): IAGP from ClinVar PMID:25741868
- MED27 (mediator complex subunit 27): IAGP from ClinVar PMID:25741868
- SHANK3 (SH3 and multiple ankyrin repeat domains 3): IAGP from ClinVar PMID:25741868
- ZBTB47 (zinc finger and BTB domain containing 47): IAGP from ClinVar PMID:25741868
- DOCK7 (dedicator of cytokinesis 7): IAGP from ClinVar PMID:25741868
- SRCAP (Snf2 related CREBBP activator protein): IAGP from ClinVar PMID:25741868
- VPS13A (vacuolar protein sorting 13 homolog A): IAGP PMID:11381253; IAGP from ClinVar PMID:25741868
- EEF1A2 (eukaryotic translation elongation factor 1 alpha 2): IAGP from ClinVar PMID:25741868
- GFER (growth factor, augmenter of liver regeneration): IAGP from ClinVar PMID:25741868
- SCN2A (sodium voltage-gated channel alpha subunit 2): IAGP from ClinVar PMID:18414213
- SOX5 (SRY-box transcription factor 5): IAGP from ClinVar PMID:25741868
- PIGN (phosphatidylinositol glycan anchor biosynthesis class N): ISO from OMIA PMID:15474685
- HCFC1 (host cell factor C1): IAGP from ClinVar PMID:28492532
- PNKD (PNKD metallo-beta-lactamase domain containing): IAGP from ClinVar PMID:15262732
- OPA1 (OPA1 mitochondrial dynamin like GTPase): IAGP from ClinVar PMID:17722006
- CACNA2D1 (calcium voltage-gated channel auxiliary subunit alpha2delta 1): IAGP from ClinVar PMID:25741868
- DHDDS (dehydrodolichyl diphosphate synthase subunit): IAGP from ClinVar PMID:25741868
- ATRX (ATRX chromatin remodeler): IAGP from ClinVar PMID:25741868
- NKX2-1 (NK2 homeobox 1): EXP from CTD; IAGP from OMIM | susceptibility, IAGP PMID:16220345
- CACNA1D (calcium voltage-gated channel subunit alpha1 D): IAGP from ClinVar PMID:25741868
- DNASE1L3 (deoxyribonuclease 1L3): IAGP from ClinVar PMID:25741868
- GNAO1 (G protein subunit alpha o1): IAGP from ClinVar PMID:32581362
- ERCC4 (ERCC excision repair 4, endonuclease catalytic subunit): IAGP from ClinVar PMID:20221251
- NGLY1 (N-glycanase 1): IAGP from ClinVar PMID:24651605; IAGP from ClinVar PMID:25741868
- ADCY5 (adenylate cyclase 5): IAGP from ClinVar PMID:11310626; IAGP from ClinVar PMID:16199547; IAGP from ClinVar PMID:24700542
- HLA-DRB1 (major histocompatibility complex, class II, DR beta 1): IAGP PMID:17559688
- KIF1A (kinesin family member 1A): IAGP from ClinVar PMID:25741868
- GABRG2 (gamma-aminobutyric acid type A receptor subunit gamma2): IAGP from ClinVar; IAGP from ClinVar PMID:25741868
- HLA-DQB1 (major histocompatibility complex, class II, DQ beta 1): IAGP PMID:17559688
- ANO3 (anoctamin 3): IAGP from ClinVar PMID:25741868
- CACNA2D2 (calcium voltage-gated channel auxiliary subunit alpha2delta 2): EXP from CTD PMID:14660671
- MOCS1 (molybdenum cofactor synthesis 1): IAGP from ClinVar PMID:25741868
- POLR3H (RNA polymerase III subunit H): IAGP from ClinVar PMID:25741868
- KIF5A (kinesin family member 5A): IAGP from ClinVar PMID:25741868

Genes annotated directly: IAGP from ClinVar (8):
- CHD8 (chromodomain helicase DNA binding protein 8)
- CAMK2B (calcium/calmodulin dependent protein kinase II beta)
- NFIA (nuclear factor I A)
- GRIA3 (glutamate ionotropic receptor AMPA type subunit 3)
- SOX6 (SRY-box transcription factor 6)
- NEXMIF (neurite extension and migration factor)
- DEAF1 (DEAF1 transcription factor)
- TARS2 (threonyl-tRNA synthetase 2, mitochondrial)

Further genes annotated to more specific terms (156):
NFE2L2, MIR22, GPX1, MAP2, ITPR1, PARP1, GAPDH, ELK1, GRIK2, NAPEPLD, CYCS, GLUL, BDNF, XPO5, DIABLO, NPY2R, TCIRG1, HTRA2, CEBPB, CASP9, IFT57, ZDHHC13, PPP1R9A, HPCA, MAP3K5,
EGR1, DRD1, CATIP-AS2, GRIN2B, PSMB9, NOG, HMGCR, CHAT, CASP3, CREB1, HSPA8, DRD3, OPTN, ACHE, TBP, MBP, F2, TRIP10, XK, SETDB1, CNR2, HAAO, SLC18A3, PTGS2, FASLG,
APOA4, GRIN2A, BAG1, RCAN1, UCP1, IGF1R, TIMP2, DNAH6, OPA3, ADIPOQ, ZDHHC17, IFT88, SIN3A, LINC00342, SRSF6, IGF1, QPRT, FAS, CREBBP, POLR2A, PLCB3, KDM5C, POLG2, SLC1A2, MAOB,
EP300, DRD2, HAP1, CNR1, HDAC7, CTSH, CASP8, MTNR1A, PDE9A, MIR29C, DUSP1, IL6R, MMP9, CEBPA, NEAT1, ATF2, GRM5, HDAC1, MIR448, MSH2, L1CAM, AGTR1, TFAM, NPY, MEG3,
BAX, PPP1R1B, MT-CO2, MIR222, HDAC3, GPR88, GPX6, BCL2, DLG4, FOXP1, SIRT1, NGFR, HSF1, OGG1, NCOR1, UCP2, ABAT, SYNE3, HTT, HNMT, PRKN, BCHE, PCP4, CNTF, AIFM1,
GJA1, GSR, PPARD, SLC29A1, NRF1, LEP, PPARGC1A, IL6, FAAH, JPH3, EIF2AK2, MAOA, TUG1, PPP3CA, SOD2, DGCR5, IP6K2, PRKAA1, MIR132, GIT1, ATF5, E2F1, EGFR, CAT, KCNMA1,
DRD5, PRNP, MT-ND3, NFKB1, CIB1, GDNF
